Organism: Arabidopsis thaliana
Source: Gene Ontology annotations
Aspect: biological process
Evidence codes: IBA biological aspect of ancestor; IEA electronic annotation; IGI genetic interaction; IMP mutant phenotype; IPI physical interaction; TAS traceable author statement

Genes annotated directly (22):
- NF-YA5 (nuclear factor Y, subunit A5): involved in, IMP PMID:17322342
- RAX2 (Duplicated homeodomain-like superfamily protein): acts upstream of or within, IMP PMID:18397371
- PRN (pirin): involved in, IMP PMID:17322342
- TZP (zinc knuckle (CCHC-type) family protein): acts upstream of or within, IMP PMID:18971337
- NPH4 (Transcriptional factor B3 family protein / auxin-responsive factor AUX/IAA-like protein): acts upstream of or within, IMP PMID:10364413
- CRY1 (cryptochrome 1): acts upstream of or within, TAS PMID:10364413 | involved in, IEA
- HRB1 (Drought-responsive family protein): acts upstream of or within, IMP PMID:15705950
- GP ALPHA 1 (G protein alpha subunit 1): involved in, IMP PMID:17322342
- AT3G44450 (uncharacterized protein): acts upstream of or within, IGI with AT3G44450 PMID:27846570 | involved in, IEA; IBA
- CRY2 (cryptochrome 2): acts upstream of or within, IGI with AT3G44450 PMID:27846570 | involved in, IEA
- NPH3 (Phototropic-responsive NPH3 family protein): acts upstream of or within, IPI with PHOT1 PMID:10542152 | involved in, IBA
- GCR1 (G-protein-coupled receptor 1): involved in, IMP PMID:17322342
- PHOT2 (phototropin 2): involved in, IMP PMID:17319842
- PHOT1 (phototropin 1): involved in, IMP PMID:17319842
- ckl3 (casein kinase I-like 3): acts upstream of or within, IMP PMID:23897926 | involved in, IEA
- ROC1 (rotamase CYP 1): acts upstream of or within, IGI with CRY1 PMID:22463079
- ckl4 (casein kinase I-like 4): acts upstream of or within, IMP PMID:23897926 | involved in, IEA
- BBX32 (B-box 32): acts upstream of or within, IMP PMID:21632973
- LEC1 (Histone superfamily protein): involved in, IMP PMID:17322342
- PP7 (serine/threonine phosphatase 7): acts upstream of or within, IMP PMID:12724537
- AT3G52740 (uncharacterized protein): involved in, IEA; IBA
- HFR1 (basic helix-loop-helix (bHLH) DNA-binding superfamily protein): acts upstream of or within, TAS PMID:15705947

Genes annotated directly: involved in, IEA (4):
LKP2 AT3G06630 ZTL FKF1

GO term: blue light signaling pathway
The series of molecular signals initiated upon sensing of blue light by photoreceptor molecule, at a wavelength between 400nm and 470nm.
Identifier: GO:0009785
Synonyms: blue light signalling pathway
Parent terms: is a intracellular receptor signaling pathway; is a cellular response to blue light
